Organism: Homo sapiens
Source: Enrichr library ProteomicsDB 2020
Set type: proteins with high abundance in a cell line or tissue by mass spectrometry
Resource: https://www.proteomicsdb.org/

Genes (578):
ABAT, ABCA3, ABCC3, ABCC5, ABCF2, ABCG2, ABHD11, ABI2, ACAA1, ACOT2, ACTL6A, ACTR3B, ADAM15, ADAT1, ADCK1, AGGF1, AGO2, AHDC1, AIMP2, AKAP10, AKR7A2, ALG2, ALKBH2, ALKBH3, ALKBH4,
ALKBH7, ALYREF, ANKRD50, ANXA9, AP1S1, AP4B1, AP4M1, AP5Z1, ARF6, ARFGEF3, ARHGAP1, ARHGAP39, ARHGEF35, ARID4A, ARMC10, ARMC9, ARNT, ARPC5L, ASF1B, ATAD2, ATG101, ATG2A, ATP5MF, ATP6AP2, ATP6V0A2,
ATP9A, AURKA, B3GAT3, B4GALT4, B4GALT7, BAG6, BAIAP2L1, BARD1, BCOR, BCS1L, BID, BLVRB, BRAT1, BRMS1L, BRWD1, C6orf120, C6orf89, C8orf82, CA12, CAMKMT, CASZ1, CBFA2T2, CBS, CBX8, CCDC47,
CCNH, CCT4, CD59, CDC42BPG, CELSR1, CEP78, CEPT1, CHTF18, CLDN3, CLDN7, CLIC3, CLTC, CMC2, COG2, COMT, COPE, COPS8, COQ3, CORO1B, COX16, COX20, COX8A, CRIP2, CRTC2, CSDE1,
CSNK1D, CSPP1, CSTF1, CTPS2, CUL7, CYB561, CYC1, DAP3, DCTPP1, DCXR, DDX31, DDX39A, DDX3X, DDX49, DDX5, DECR2, DERL1, DERL2, DHRS13, DHRS4, DHX9, DLD, DMXL2, DNAJA3, DOCK6,
DOLK, DOP1B, DUSP12, DUSP23, DYNC2H1, DYNC2I2, EAPP, EBAG9, EBP, ECSIT, EDC4, EEF1A2, EEF1B2, EEF1G, EIF3B, EIF3F, EIF3I, EIF4G1, ELAPOR1, EMC1, EMC3, EMC9, ENOPH1, ENTPD6, EPC1,
EPN2, EPPK1, ESPL1, ESRP2, ESRRA, ESYT2, EVI5, EXOSC5, FAAP100, FAF2, FAHD2A, FAM120C, FANCG, FASN, FBL, FBXL15, FBXL6, FBXO11, FBXO21, FCER1G, FIRRM, FKBP4, FOXA1, FUBP3, G6PD,
GAA, GANAB, GCA, GDPD3, GET3, GGCX, GLA, GLG1, GMPS, GNB2, GNG5, GNPNAT1, GNPTAB, GNPTG, GOLT1B, GPN2, GPRIN3, GSE1, GTF2IRD1, GTF3C5, GYG1, H2AC21, HACD3, HACL2, HCFC2,
HEATR6, HIGD2A, HMOX2, HNRNPH2, HNRNPL, HOOK2, HPDL, HSP90AA4P, HSP90AB4P, HSPB1, ICA1, ID1, IFRD1, IFRD2, IFT46, ILF3, INO80E, INPP4B, INTS15, IPO4, IRS1, ISOC1, ITGB8, KCNK1, KCTD15,
KDM6A, KHK, KLHDC4, KPNA3, KRT18, KRT19, KRT8, KRT80, LAMP2, LAMTOR3, LARP6, LATS1, LETMD1, LIN9, LLPH, LMTK2, LONP2, LRP10, LSG1, LSM3, LUC7L2, LXN, LYST, MACROH2A2, MAL2,
MANSC1, MAP3K6, MARVELD2, MAZ, MBTD1, MCM6, MCM8, MED16, MEST, METTL1, MGST2, MIF, MLPH, MMAB, MOCS2, MOGS, MPG, MRGBP, MRPL38, MRPL4, MRPL44, MRPS14, MRPS23, MSRB2, MTHFD1,
MYBL2, MYG1, MYO5C, NAAA, NAB2, NAGLU, NANP, NAV2, NCLN, NDEL1, NDFIP1, NDUFA13, NDUFB10, NDUFS3, NDUFS7, NGRN, NHERF2, NIPSNAP1, NMD3, NOB1, NOMO2, NOP16, NPEPL1, NR2C2AP, NR2F6,
NRAS, NSMAF, NTMT1, NUBP2, NUTF2, OCRL, OIP5, OS9, OSBPL5, OSTC, P4HTM, PABPC1, PABPN1, PACSIN3, PAFAH1B3, PAK4, PAPSS2, PARP16, PCGF3, PCGF6, PCMT1, PDCD2, PDCD7, PDF, PDXDC1,
PEX13, PEX16, PGP, PHAF1, PHF12, PHF21A, PHLDA2, PICK1, PIGQ, PIGX, PIR, PKP3, PLCG1, PLXNA2, POLE, POLE2, POLE3, POLI, POLR1C, POLR3F, POR, PPM1L, PPP1CA, PPP1R9A, PREX1,
PRKAG2, PRMT6, PROM2, PRPF19, PSMB1, PSMB5, PSMC1, PSMC6, PSMD5, PSMD6, PTBP1, PTBP3, PTPA, PTRH1, PYCR1, PYCR3, QPCTL, QTRT1, RAB17, RAD51C, RAVER1, RBM12, RBM14, RBM4, RBM4B,
RCE1, REEP4, RELA, REST, RGL2, RIC8B, RMDN2, RMI2, RMND1, RNF139, RNF149, RNPS1, ROMO1, RPE, RPF1, RPL12, RPL13, RPL15, RPL19, RPL26, RPL26L1, RPL27A, RPL30, RPL32, RPL36,
RPL4, RPL6, RPL8, RPN2, RPP25L, RPS10, RPS13, RPS15A, RPS16, RPS27, RPS28, RPS29, RPS3, RPS3A, RPS4X, RPS5, RPS6KB1, RPS9, RTN3, RUFY2, RUFY3, RXRA, RXRB, S100A16, SACK1G,
SACK1H, SDSL, SEC13, SEC61B, SEC61G, SECISBP2, SENP6, SEPHS1, SERINC3, SETD7, SEZ6L2, SF3B3, SFXN1, SGSM3, SHMT2, SHPK, SIK2, SIN3B, SIRAL2, SLC12A9, SLC25A24, SLC25A29, SLC27A3, SLC30A5, SLC38A2,
SLC38A9, SLC39A8, SLC44A2, SLC5A3, SLC5A6, SLC61A1, SLC7A6, SMG5, SMPD2, SMUG1, SNAPIN, SNRPA1, SNRPD3, SNRPE, SNX14, SNX24, SNX27, SPCS1, SPG21, SPICE1, SPR, SPTBN2, SQLE, SREBF2, SRM,
SRPK2, SRSF3, ST3GAL1, ST7, STAP2, STARD13, STK11IP, STUB1, STX16, STYX, SULF2, SURF2, SURF4, SYNJ2BP, SYPL1, SYTL2, TAF6, TBX3, TCF25, TECR, TFAP2C, THEM6, TIMM17A, TIMM17B, TIMMDC1,
TM9SF1, TMED1, TMEM109, TMEM134, TMEM161A, TMEM161B, TMEM184C, TMEM192, TMEM39A, TMEM43, TMEM50A, TMEM70, TNRC18, TNRC6C, TOMM34, TOMM40, TP53I11, TPBG, TPCN1, TPD52L1, TRAF7, TRAP1, TRERF1, TRIM14, TRIM33,
TRIM59, TRIP6, TRMT112, TRMU, TRPS1, TRPT1, TRUB2, TSEN15, TSEN34, TSEN54, TSLIG3C, TSPAN13, TSPAN15, TSPYL1, TTLL12, TTPAL, TUBAL3, TUFM, TWNK, TXNDC11, U2AF1, U2AF2, UBN2, UCK1, UGT8,
UMPS, UQCR11, UQCRC2, USP32, USP39, USP40, USP5, USP6NL, USP8, VANGL1, VMP1, VPS37C, VPS45, WDR54, WDR77, WRAP73, WWC3, XIAP, XRCC3, XYLT2, ZBTB2, ZBTB7A, ZBTB7B, ZER1, ZFP36L2,
ZFPL1, ZHX2, ZNF277

Gene set: Breast MCF-7 BTO:0000093 MCF7 R2
